cellular response to cocaine
Mus musculus, Gene Ontology annotations

Any process that results in a change in state or activity of a cell (in terms of movement, secretion, enzyme production, gene expression, etc.) as a result of a cocaine stimulus. Cocaine is a crystalline alkaloid obtained from the leaves of the coca plant.

Identifier: GO:0071314
Parent terms: is a response to cocaine; is a cellular response to alkaloid; is a cellular response to oxygen-containing compound
Aspect: biological process
Evidence codes: IDA direct assay; IEA electronic annotation; IMP mutant phenotype; ISO sequence orthology; ISS sequence or structural similarity

Genes annotated directly (10):
- Slc1a1 (solute carrier family 1 (neuronal/epithelial high affinity glutamate transporter, system Xag), member 1): involved in, IDA PMID:27208619
- Slc1a2 (solute carrier family 1 (glial high affinity glutamate transporter), member 2): involved in, IDA PMID:27208619
- Crhbp (corticotropin releasing hormone binding protein): involved in, ISS; ISO
- Ccna2 (cyclin A2): involved in, IEA
- Tgm2 (transglutaminase 2, C polypeptide): involved in, IEA; ISO
- Comt (catechol-O-methyltransferase): acts upstream of or within, IMP PMID:17881525
- Ehmt2 (euchromatic histone lysine N-methyltransferase 2): acts upstream of or within, IDA PMID:24584053
- Slc1a3 (solute carrier family 1 (glial high affinity glutamate transporter), member 3): involved in, IDA PMID:27208619
- Ppp1r1b (protein phosphatase 1, regulatory inhibitor subunit 1B): acts upstream of or within, IMP PMID:18496528
- Crh (corticotropin releasing hormone): involved in, ISO; IEA
